Relations of Homo sapiens CAP2 in curated interaction databases, through Pathway Commons

CAP2 interacts with ACTA1 (BioGRID) [PMID 33961781]; ACTA2 (IntAct/BioGRID) [PMID 28514442, 33961781]; ACTB (IntAct/BioGRID) [PMID 25416956, 25910212, 26496610, 28514442, 33961781, 34079125 and 1 more]; ACTBL2 (IntAct/BioGRID) [PMID 28514442, 33961781]; ACTC1 (BioGRID) [PMID 30890647, 33961781]; ACTG1 (IntAct/BioGRID) [PMID 8761950, 25416956, 25910212, 32296183, 35271311]; ADO (IntAct/BioGRID) [PMID 32296183]; ALAS1 (IntAct/BioGRID) [PMID 32296183]; AP1G1 (BioGRID) [PMID 35831314]; AP1S1 (BioGRID) [PMID 35831314]; APEX1 (BioGRID) [PMID 28986522]; ARHGEF1 (BioGRID) [PMID 22863883]; BCL7A (IntAct/BioGRID) [PMID 28514442, 33961781]; BCL7C (IntAct/BioGRID) [PMID 28514442, 33961781]; BRD2 (BioGRID) [PMID 30554943]; BRD3 (BioGRID) [PMID 30554943]; CAP1 (BIND/IntAct/BioGRID) [PMID 8761950, 28514442, 33961781]; CAPZB (BioGRID) [PMID 35271311]; CCDC40 (BioGRID) [PMID 33961781]; CFL1 (IntAct/BioGRID) [PMID 26186194, 28514442, 33961781, 35271311]; CFL2 (IntAct/BioGRID) [PMID 25416956]; CNRIP1 (BioGRID) [PMID 24981860]; CSNK2A2 (BioGRID) [PMID 22863883]; DISC1 (IntAct) [PMID 31413325]; DSCAM (IntAct) [PMID 35914814].
CAP2 interacts with EGFR (BioGRID) [PMID 24797263]; EIF4A1 (BioGRID) [PMID 35831314]; FASTKD2 (BioGRID) [PMID 35831314]; FKBP4 (BioGRID) [PMID 35831314]; FMR1 (IntAct) [PMID 31413325]; GBE1 (BioGRID) [PMID 35831314]; GOLPH3 (BioGRID) [PMID 35831314]; GRXCR1 (IntAct/BioGRID) [PMID 32296183]; GSN (IntAct) [PMID 27107014]; HNRNPL (BioGRID) [PMID 28611215]; INPP4B (BioGRID) [PMID 35831314]; MAPT (IntAct) [PMID 35063084]; MCM4 (BioGRID) [PMID 22863883]; MED23 (IntAct/BioGRID) [PMID 25281560]; MED4 (IntAct/BioGRID) [PMID 25281560]; MSH2 (BioGRID) [PMID 35831314]; MT1P3 (BioGRID) [PMID 25416956]; NCKAP1 (BioGRID) [PMID 22863883]; NPEPL1 (BioGRID) [PMID 35831314]; PIK3CA (IntAct) [PMID 34591642]; POTEF (BioGRID) [PMID 33961781]; POTEI (IntAct/BioGRID) [PMID 28514442, 33961781]; POTEJ (BioGRID) [PMID 33961781]; PRPF40A (IntAct/BioGRID) [PMID 15231748]; PSPH (IntAct) [PMID 17353931].
CAP2 interacts with STYX (BioGRID) [PMID 27432908]; SUPT5H (BioGRID) [PMID 35271311]; TP53 (BioGRID) [PMID 32807901]; TRIM67 (BioGRID) [PMID 36215168]; TRMT1 (BioGRID) [PMID 35831314]; TWF1 (IntAct/BioGRID) [PMID 32707033]; TWF2 (IntAct/BioGRID) [PMID 28514442, 33961781]; UBA1 (BioGRID) [PMID 35831314]; UBC (BioGRID) [PMID 33961781]; VIRMA (BioGRID) [PMID 29507755]; YWHAE (IntAct/BioGRID) [PMID 20936779]; ZRANB1 (BioGRID) [PMID 35944360].